Organism: Mus musculus
Source: Alliance of Genome Resources disease annotations
Evidence codes: IEA electronic annotation; TAS traceable author statement

Associated genes (2):
- Arfgef2 (ARF guanine nucleotide exchange factor 2): implicated via orthology, IEA based on ARFGEF2 (Hsa)
- Flna (filamin, alpha): implicated, TAS (Flna<Dilp2>) PMID:16825286 | implicated via orthology, IEA based on FLNA (Hsa), Flna (Rno)

Further genes annotated to more specific terms (6):
Map1b, Arf1, Ermardl1, Nedd4l, Ermardl2, Ermard

Disease: periventricular nodular heterotopia
A congenital nervous system abnormality characterized by non proper migration of neurons during the early development of the fetal brain.
Identifier: DOID:0050454
Synonyms: bilateral periventricular nodular heterotopia; BPNH; familial nodular heterotopia; familial nodular heterotopias; NHBP; Periventricular Heterotopia
Parent terms: is a congenital nervous system abnormality; is a Malformations of Cortical Development, Group II
Child terms with annotated genes: periventricular nodular heterotopia 8 (1); periventricular nodular heterotopia 9 (1); periventricular nodular heterotopia 6 (3); periventricular nodular heterotopia 7 (1)
